Organism: Xenopus tropicalis
Source: Alliance of Genome Resources disease annotations
Evidence codes: IEA electronic annotation

Associated genes (68):
- adam10 (ADAM metallopeptidase domain 10): marker via orthology, IEA based on Adam10 (Rno)
- ahr (aryl hydrocarbon receptor): marker via orthology, IEA based on Ahr (Rno)
- app (amyloid beta precursor protein): marker via orthology, IEA based on App (Rno) | implicated via orthology, IEA based on APP (Hsa)
- bad (BCL2 associated agonist of cell death): marker via orthology, IEA based on Bad (Rno)
- bdnf (brain-derived neurotrophic factor): marker via orthology, IEA based on Bdnf (Rno)
- bid (BH3 interacting domain death agonist): marker via orthology, IEA based on Bid (Rno)
- c3 (complement C3): implicated via orthology, IEA based on C3 (Rno)
- capn1 (calpain 1, (mu/I) large subunit): marker via orthology, IEA based on Capn1 (Rno)
- capn2 (calpain 2): marker via orthology, IEA based on Capn2 (Rno)
- casp10 (caspase 10): marker via orthology, IEA based on Casp8 (Rno)
- casp3.2 (caspase 3, gene 2): marker via orthology, IEA based on Casp3 (Rno)
- casp8 (caspase 8): marker via orthology, IEA based on Casp8 (Rno)
- casp9 (caspase 9): marker via orthology, IEA based on Casp9 (Rno)
- ccng1 (cyclin G1): marker via orthology, IEA based on Ccng1 (Rno)
- cit (citron rho-interacting serine/threonine kinase): marker via orthology, IEA based on Cit (Rno)
- ctnnb1 (catenin beta 1): marker via orthology, IEA based on Ctnnb1 (Rno)
- cxcl12 (C-X-C motif chemokine ligand 12): marker via orthology, IEA based on Cxcl12 (Rno)
- dmbt1l (deleted in malignant brain tumors 1 protein like): marker via orthology, IEA based on Cd163 (Rno)
- drd1 (dopamine receptor D1): marker via orthology, IEA based on Drd1 (Rno)
- drd2 (dopamine receptor D2): marker via orthology, IEA based on Drd2 (Rno)
- drd4 (dopamine receptor D4): marker via orthology, IEA based on Drd4 (Rno)
- fto (FTO alpha-ketoglutarate dependent dioxygenase): marker via orthology, IEA based on Fto (Rno)
- fubp1 (far upstream element binding protein 1): marker via orthology, IEA based on Fubp1 (Rno)
- gnal (G protein subunit alpha L): marker via orthology, IEA based on Gnal (Rno)
- gria1 (glutamate receptor, ionotropic, AMPA 1): marker via orthology, IEA based on Gria1 (Rno)
- hsp90aa1 (heat shock protein 90kDa alpha family class A member 1): marker via orthology, IEA based on Hsp90aa1 (Rno)
- il1b (interleukin 1 beta): marker via orthology, IEA based on Il1b (Rno)
- il6 (interleukin 6): implicated via orthology, IEA based on Il6 (Rno)
- lamp2 (lysosomal-associated membrane protein 2): marker via orthology, IEA based on Lamp2 (Rno)
- LOC100491968 (complement C3): implicated via orthology, IEA based on C3 (Rno)
- LOC100492134 (complement C3): implicated via orthology, IEA based on C3 (Rno)
- LOC100492966 (A.superbus venom factor 1): implicated via orthology, IEA based on C3 (Rno)
- LOC100494106 (cytochrome P450 2D20): marker via orthology, IEA based on Cyp2d4 (Rno)
- LOC100495359 (cytochrome P450 2D15): marker via orthology, IEA based on Cyp2d4 (Rno)
- LOC100495518 (cytochrome P450 2D17): marker via orthology, IEA based on Cyp2d4 (Rno)
- LOC100497762 (complement C3): implicated via orthology, IEA based on C3 (Rno)
- LOC100497914 (complement C3): implicated via orthology, IEA based on C3 (Rno)
- LOC101731511 (cytochrome P450 2D6): marker via orthology, IEA based on Cyp2d4 (Rno)
- LOC101732196 (apoptosis-associated speck-like protein containing a CARD): implicated via orthology, IEA based on Pycard (Rno)
- LOC101734099 (complement C3): implicated via orthology, IEA based on C3 (Rno)
- LOC105946938 (interleukin-1 beta-like): marker via orthology, IEA based on Il1b (Rno)
- LOC108646250 (complement C3): implicated via orthology, IEA based on C3 (Rno)
- LOC116410450 (cytochrome P450 2D20-like): marker via orthology, IEA based on Cyp2d4 (Rno)
- mapt (microtubule associated protein tau): implicated via orthology, IEA based on Mapt (Rno)
- mettl14 (methyltransferase 14, N6-adenosine-methyltransferase non-catalytic subunit): marker via orthology, IEA based on Mettl14 (Rno)
- mmp2 (matrix metallopeptidase 2): marker via orthology, IEA based on Mmp2 (Rno)
- nfe2l2 (NFE2 like bZIP transcription factor 2): marker via orthology, IEA based on Nfe2l2 (Rno)
- ngf (nerve growth factor): implicated via orthology, IEA based on Ngf (Rno)
- nox1 (NADPH oxidase 1): marker via orthology, IEA based on Nox1 (Rno)
- nr3c1 (nuclear receptor subfamily 3 group C member 1): marker via orthology, IEA based on Nr3c1 (Rno)
- ntrk2 (neurotrophic receptor tyrosine kinase 2): marker via orthology, IEA based on Ntrk2 (Rno)
- pde10a (phosphodiesterase 10A): marker via orthology, IEA based on Pde10a (Rno)
- pdyn (prodynorphin): marker via orthology, IEA based on Pdyn (Rno)
- ppp3r1 (protein phosphatase 3 regulatory subunit B, alpha): marker via orthology, IEA based on Ppp3r1 (Rno)
- ptgds (prostaglandin D2 synthase): marker via orthology, IEA based on Lcn2 (Rno)
- ptger2 (prostaglandin E receptor 2): implicated via orthology, IEA based on Ptger2 (Rno)
- ptgs1 (prostaglandin-endoperoxide synthase 1): marker via orthology, IEA based on Ptgs1 (Rno)
- ptgs2 (prostaglandin-endoperoxide synthase 2): marker via orthology, IEA based on Ptgs2 (Rno)
- pycard (PYD and CARD domain containing): implicated via orthology, IEA based on Pycard (Rno)
- pydc1 (pyrin domain containing 1): implicated via orthology, IEA based on Pycard (Rno)
- sox2 (SRY-box 2): marker via orthology, IEA based on Sox2 (Rno)
- tgfb1 (transforming growth factor beta 1): marker via orthology, IEA based on Tgfb1 (Rno)
- th (tyrosine hydroxylase): marker via orthology, IEA based on Th (Rno)
- tnf (tumor necrosis factor): marker via orthology, IEA based on Tnf (Rno)
- tp53 (tumor protein p53): implicated via orthology, IEA based on Tp53 (Rno)
- tph2 (tryptophan hydroxylase 2): marker via orthology, IEA based on Tph2 (Rno)
- wnt3a (Wnt family member 3A): marker via orthology, IEA based on Wnt3a (Rno)
- XB5769266 (uncharacterized XB5769266): marker via orthology, IEA based on Cyp2d4 (Rno)

Disease: traumatic brain injury
A brain disease that is characterized by brain dysfunction caused by an outside force, usually a violent blow to the head.
Identifier: DOID:0081292
Synonyms: Brain Trauma; brain traumas; TBI (Traumatic Brain Injury); Traumatic Brain Injuries; Traumatic Encephalopathies; traumatic encephalopathy
Parent terms: is a Brain Injuries
